Organism: Homo sapiens
Source: Enrichr library Elsevier Pathway Collection
Set type: genes taking part in a curated pathway
Resource: http://www.transgene.ru/disease-pathways/

Genes (24):
ABCC8, ARFGEF3, CACNA1C, CACNA1E, CAPN10, INS, KCNJ11, ONECUT2, PCLO, RAB27A, RAP1A, RAPGEF3, RAPGEF4, RIMS2, SLC2A1, SNAP25, STX1A, STXBP5, SYT1, SYT9, SYTL4, UNC13A, VAMP2, VAV2

Set: beta-Cell Granules Exocytois
